GO term: venous blood vessel development
Species: Macaca mulatta
Database: Gene Ontology annotations
Description: The progression of the venous blood vessel over time from its initial formation to the mature structure. Venous blood vessels carry blood back to the heart after the capillary bed.
Identifier: GO:0060841
Parent terms: is a blood vessel development
Child terms with annotated genes: pulmonary myocardium development (1); venous blood vessel morphogenesis (5)
Aspect: biological process
Evidence codes: IEA electronic annotation

Genes annotated directly: involved in, IEA (4):
ACVRL1 APLNR BMPR2 FOXF1

Further genes annotated to more specific terms (6):
SEMA3C, TBX20, ENG, CHRD, NOTCH1, PROX1
